# GO0030431 sleep

Organism: Homo sapiens
Source: miEAA, miRWalk GO mature

microRNAs (8):
- hsa-let-7b-5p
- hsa-miR-1-3p
- hsa-miR-10b-5p
- hsa-miR-124-3p
- hsa-miR-125b-5p
- hsa-miR-16-5p
- hsa-miR-346
- hsa-miR-615-3p
